Organism: Homo sapiens
Source: ChEA3 tissue library, innate immunity
Content: genes co-expressed with the factor in samples of this tissue

Co-expressed genes (300):
ZNF597 ZSWIM3 ZNF416 NAT1 MAD2L1BP CDK7 RNF185 PUS3 COQ10B C18ORF21 PHF5A ZNF140 ZNF256 RBM22 ALKBH1 MGAT2 C8orf76 FBXL12 ZNF547 ZNF410 CC2D1B SLC35B3 RP11-111K18.1 TJAP1 RP11-456P18.2
ZSCAN32 SNX9 TMED6 ZNF350 GORAB INTS12 CCDC174 TGIF1 MB21D2 CNOT11 NFE2L2 ABRAXAS2 ZNF671 BRF2 RABGEF1 MAGOH CCNC RBBP8 YY1AP1 ZNF274 DOLK WBP4 NRBF2 NFKB1 RAMACL
FKRP ZNF17 UBLCP1 PIK3R5 MUL1 MED27 MED17 TRAPPC2B POLR2C RP11-686D22.3 ZUP1 PDCD10 WDR20 MTRF1L GJB2 ARL8B TRIM25 SMIM3 ZNF600 C21orf91 ZNF230 RP11-312J18.5 VMA12 SIRT7 ZFYVE28
PPP3CC DNAJB9 ELL2 DUSP5 WI2-1896O14.1 CCDC17 RP11-443P15.2 PNP USP15 TMEM50A ELL HBP1 SAP30BP RBM7 EMD PPP1R8 METTL18 BTG3 SERPINB2 KMO HAX1 PRKAG2 PPP4R1L HSPE1-MOB4 ETS2
LRRFIP2 IRAK2 UBAP1 ANXA5 MAFK ZNF182 CREM YRDC C6orf47 ANAPC10 PSMA5 STX3 ABI1 PSMC6 NSUN3 ANKRD49 TICAM1 TBK1 UBE2Z RIOK2 POLR2K SIK3 SPRTN PLSCR1 ZNF277
GTF2E2 ERO1B DAP3 SPATA2 PSMC1 SLC9A8 C2orf76 ZNF267 MAP2K3 GS1-114I9.3 ELK1 C10orf88 PSMA6 CEP20 CLK2 RAE1 ZC3HC1 TTC4 ACSL5 ZBTB9 SAT1 NPLOC4 TRIM26 MAFG ATG4A
SERPINB8 STX5 MRPL50 RFFL MED20 MRPS22 OSER1 CRTC2 VEGFD GIN1 NMI PIM3 NAPA KCND1 ALG2 SELENOS HERC5 RP11-466G12.3 GMEB2 UFD1 EWSR1 SOCS3 ZNF223 SRP19 IER3
PLK3 DERL1 CDKN1A SLC43A3 UBE2Q1 TRMT5 FICD JAGN1 PSMA2 IPPK SAV1 FREY1 RNF31 MMP19 CASP4 SQOR MLH1 TANK NFKB2 TAF9 TMEM126B PHF11 TMEM39A RPSAP50 DCP1A
CGRRF1 E2F6 IFIH1 NSMCE2 N4BP1 TNIP2 ADRM1 GLA PSMA3 CRLF1 TGS1 DDX60 SRGN AMBRA1 LCP2 GTF2B MEPCE PIP4P1 AC007279.2 WTAP SELENOF FBRS IL6R SAMD9 DOT1L
NAMPT UQCC4 NT5C3A TNFAIP8 ZDHHC6 CCDC71 ZC3H12A MASTL TP53BP2 PI4K2B PDRG1 PSMC2 AMPD3 AP000580.1 INPP1 RPRD1B CCDC59 ABRACL CD99P1 SLCO4A1 SLC6A3 PPIF STX4 SQSTM1 PAX8
FMO4 SP100 SLFN5 MORC3 TIGD6 PLEKHM2 ENTPD7 BCL2L12 TXNL4B TLK2 NFKBIA RMC1 DYRK3 ZNF155 ZNFX1 DHX16 TAF5 CLK3 DYNLT1 MED7 MXD1 ATXN7L2 AC006449.1 AC006449.2 AGAP6
ATG4D ZNF670 ZNF211 DYNLT2 PEX7 DUSP11 PLGRKT RTCB IFIT3 ZCCHC8 LPXN STK17A LSMEM1 PDE4DIP COXFA4L3 IRF2 ZDHHC5 NBPF8 RNF144B DESI1 RNF10 COPS4 XBP1 PELO FIP1L1

Transcription factor: ZNF222 (zinc finger protein 222)
